Relations of Homo sapiens IPO8 in curated interaction databases, through Pathway Commons

IPO8 interacts with ACAD8 (IntAct/BioGRID) [PMID 26496610]; ACE2 (BioGRID) [PMID 36057605]; ADGRE5 (BioGRID) [PMID 33961781]; AGO1 (IntAct/BioGRID) [PMID 19167051]; AGO2 (IntAct/BioGRID) [PMID 17932509, 19167051]; AGO3 (IntAct/BioGRID) [PMID 19167051]; AGO4 (IntAct/BioGRID) [PMID 19167051]; AKR1C2 (IntAct/BioGRID) [PMID 26186194, 28514442]; APLNR (BioGRID) [PMID 33961781]; ARAF (BioGRID) [PMID 29777862]; ARHGAP23 (IntAct/BioGRID) [PMID 32203420]; ATF2 (BIND) [PMID 15546613]; ATG16L1 (BioGRID) [PMID 37689310]; ATXN1 (IntAct/BioGRID/HPRD) [PMID 16713569]; AVPR2 (BioGRID) [PMID 33961781]; BCL6 (BIND) [PMID 15531890]; BCOR (IntAct/BioGRID) [PMID 26496610]; BICD1 (BioGRID) [PMID 28718761]; BIN1 (IntAct/BioGRID) [PMID 26496610]; BIRC3 (BioGRID) [PMID 30948266]; BSG (IntAct/BioGRID) [PMID 26186194, 28514442]; BTNL9 (BioGRID) [PMID 33961781]; CAPZB (BioGRID) [PMID 35271311]; CBLB (IntAct/BioGRID) [PMID 26496610]; CBX5 (IntAct/BioGRID) [PMID 20562864].
IPO8 interacts with CCNF (BioGRID) [PMID 36114006]; CD274 (BioGRID) [PMID 36376293]; CD40 (BioGRID) [PMID 33961781]; CDX2 (BioGRID) [PMID 35271311]; CEP128 (IntAct/BioGRID) [PMID 26638075]; CFTR (IntAct/BioGRID) [PMID 26618866, 36012204]; CHCHD1 (BioGRID) [PMID 32877691]; CLEC16A (BioGRID) [PMID 36538041]; COMTD1 (BioGRID) [PMID 33961781]; COX8A (BioGRID) [PMID 34079125]; CREBBP (BIND) [PMID 15616580]; CUL3 (IntAct/BioGRID) [PMID 21145461, 35563538]; CYLD (BioGRID) [PMID 27591049]; DCAF4 (BioGRID) [PMID 37689310]; DCTN1 (BioGRID) [PMID 34079125]; DDRGK1 (BioGRID) [PMID 32807901]; DIRAS3 (BioGRID) [PMID 34079125]; DNAJB7 (BioGRID) [PMID 33957083]; DNAJC2 (BioGRID) [PMID 33957083]; DUSP5 (BioGRID) [PMID 28675297]; E2F1 (BIND) [PMID 11799066, 11799067]; E2F4 (BIND) [PMID 11799066, 11799067, 15525513, 15782160]; EFNB1 (BioGRID) [PMID 33961781]; EGFR (BioGRID) [PMID 23956138]; EGLN3 (BioGRID) [PMID 26972000].
IPO8 interacts with EIF4G1 (BioGRID) [PMID 24248602]; ELP3 (BIND) [PMID 15616580]; F2RL1 (BioGRID) [PMID 33961781]; FAM174A (BioGRID) [PMID 33961781]; FBL (BioGRID) [PMID 34079125]; FFAR1 (BioGRID) [PMID 33961781]; FOXO3 (BIND) [PMID 15084260]; FPR1 (BioGRID) [PMID 33961781]; FSCN1 (BioGRID) [PMID 31298480]; FZR1 (BioGRID) [PMID 33306668]; GALNT16 (IntAct/BioGRID) [PMID 28514442, 33961781]; GOLGA2 (BioGRID) [PMID 34079125]; GPR17 (BioGRID) [PMID 33961781]; GPR182 (BioGRID) [PMID 33961781]; GPR45 (BioGRID) [PMID 33961781]; GTF2F2 (IntAct) [PMID 20195357]; H3-3A (BIND) [PMID 15616580]; H3-3B (BIND) [PMID 15616580]; H3-4 (BIND) [PMID 16025112]; H4C1 (BIND) [PMID 15616580]; H4C11 (BIND) [PMID 15616580]; H4C12 (BIND) [PMID 15616580]; H4C13 (BIND) [PMID 15616580]; H4C14 (BIND) [PMID 15616580]; H4C15 (BIND) [PMID 15616580].
IPO8 interacts with H4C16 (BIND) [PMID 15616580]; H4C2 (BIND) [PMID 15616580]; H4C3 (BIND) [PMID 15616580]; H4C4 (BIND) [PMID 15616580]; H4C5 (BIND) [PMID 15616580]; H4C6 (BIND) [PMID 15616580]; H4C8 (BIND) [PMID 15616580]; H4C9 (BIND) [PMID 15616580]; HAPSTR1 (BioGRID) [PMID 35776542]; HNF4A (BIND) [PMID 14988562]; HP1BP3 (IntAct/BioGRID) [PMID 28514442, 33961781]; HSPA1A (BioGRID) [PMID 32687490]; HSPA1B (BioGRID) [PMID 32687490]; HSPA7 (BioGRID) [PMID 32687490]; HTR6 (BioGRID) [PMID 23027611]; IFI16 (BioGRID) [PMID 31665637]; IPO9 (BioGRID) [PMID 26344197]; JUN (BIND/IntAct) [PMID 15546613, 25609649]; KIF1B (BioGRID) [PMID 29395067]; KIR2DL4 (BioGRID) [PMID 33961781]; KMT2A (BIND) [PMID 15960974]; KPNA3 (BioGRID) [PMID 26344197]; KPNB1 (BioGRID/HPRD) [PMID 9214382, 26344197]; KRT8 (BioGRID) [PMID 34079125]; LCA5 (IntAct/BioGRID) [PMID 26638075].
IPO8 interacts with LRRK2 (IntAct) [PMID 31046837]; MAD2L2 (BioGRID) [PMID 30154076]; MAP7 (BioGRID) [PMID 33961781]; MAX (BIND) [PMID 12808131]; MFSD4A (BioGRID) [PMID 33961781]; MGARP (BioGRID) [PMID 33961781]; MLNR (BioGRID) [PMID 33961781]; MYC (BIND) [PMID 12857727]; MYO6 (IntAct/BioGRID) [PMID 29467281]; NANOG (BioGRID) [PMID 26687479]; NCOR1 (BIND) [PMID 15531890]; NCOR2 (BIND) [PMID 15531890]; NPTN (BioGRID) [PMID 33961781]; NTRK1 (BioGRID) [PMID 25921289]; NXF1 (BioGRID) [PMID 22658674]; OPALIN (BioGRID) [PMID 33961781]; OSBPL5 (IntAct/BioGRID) [PMID 26496610]; P2RX7 (HPRD) [PMID 17036048]; P2RY2 (BioGRID) [PMID 33961781]; P2RY6 (IntAct/BioGRID) [PMID 30833792]; P2RY8 (BioGRID) [PMID 33961781]; PAGE4 (BioGRID) [PMID 32698014]; PCNT (BioGRID) [PMID 34079125]; PITX1 (BIND) [PMID 15960973]; PLEKHA4 (BioGRID) [PMID 31091453].
IPO8 interacts with PNKD (IntAct/BioGRID) [PMID 26186194, 28514442]; POC5 (IntAct/BioGRID) [PMID 26638075]; POU5F1 (BioGRID) [PMID 26687479]; PPM1G (BioGRID) [PMID 26344197]; PRKN (BioGRID) [PMID 35509820]; PRMT1 (BioGRID) [PMID 34728620]; PRNP (BioGRID) [PMID 36543142]; PTGER3 (IntAct/BioGRID) [PMID 26186194, 28514442, 33961781]; PTPMT1 (BioGRID) [PMID 28675297]; PXN (IntAct/BioGRID) [PMID 31980649]; RAC1 (IntAct/BioGRID) [PMID 31980649]; RAD51D (IntAct/BioGRID) [PMID 26496610]; RALB (IntAct/BioGRID) [PMID 31980649]; RANBP1 (BioGRID) [PMID 35271311]; RANGAP1 (HPRD) [PMID 9214382]; RBL2 (BIND) [PMID 15525513]; RBM39 (BioGRID) [PMID 28302793]; RECQL4 (BioGRID) [PMID 29229926]; REPIN1 (IntAct/BioGRID) [PMID 26496610, 28514442, 33961781]; RIN3 (IntAct/BioGRID) [PMID 32552912]; RNF4 (BioGRID) [PMID 29180619]; RPGRIP1 (IntAct/BioGRID) [PMID 26638075]; RPGRIP1L (IntAct/BioGRID) [PMID 26638075]; RPL23A (BioGRID) [PMID 11682607]; RPLP0 (BioGRID) [PMID 26344197].
IPO8 interacts with RPS6KA2 (BioGRID) [PMID 31678930]; S1PR1 (BioGRID) [PMID 33961781]; S1PR4 (BioGRID) [PMID 33961781]; SEC62 (BioGRID) [PMID 33961781]; SIGLECL1 (IntAct/BioGRID) [PMID 28514442, 33961781]; SLC15A3 (IntAct/BioGRID) [PMID 30833792]; SLIRP (BioGRID) [PMID 32877691]; SMAD1 (IntAct) [PMID 17785517]; SMAD3 (IntAct) [PMID 17785517]; SMARCA4 (BIND) [PMID 15616580]; SMARCA5 (BIND) [PMID 15616580]; SNAI1 (BioGRID) [PMID 29331416]; SNX27 (BioGRID) [PMID 34315543]; SP1 (BIND) [PMID 15550242]; SPICE1 (IntAct/BioGRID) [PMID 26638075]; SRP19 (BioGRID/HPRD) [PMID 11682607]; SSRP1 (BIND) [PMID 15616580]; SSX2IP (IntAct/BioGRID) [PMID 26638075]; STAT5A (BIND) [PMID 15735688]; STIL (BioGRID) [PMID 34079125]; STIP1 (BioGRID) [PMID 33239621]; STOM (IntAct/BioGRID) [PMID 27173435]; SYNCRIP (BioGRID) [PMID 29395067]; TAF1 (BIND) [PMID 12808131]; TFE3 (IntAct/DIP) [PMID 26168401].
IPO8 interacts with TIMM50 (BioGRID) [PMID 33961781]; TIPARP (BioGRID) [PMID 35439318]; TMEM41B (BioGRID) [PMID 30352685]; TNFRSF1A (IntAct) [PMID 14743216]; TNFRSF1B (IntAct) [PMID 14743216]; TNFSF13B (IntAct/BioGRID) [PMID 26186194, 28514442, 30833792, 33961781]; TNFSF8 (BioGRID) [PMID 33961781]; TNPO1 (BioGRID) [PMID 26344197]; TP53 (BIND) [PMID 15735750, 15897882, 16009130]; TPST2 (BioGRID) [PMID 33961781]; TPTE (IntAct/BioGRID) [PMID 28330616]; TRADD (IntAct) [PMID 14743216]; TRIM28 (IntAct/BioGRID) [PMID 26496610, 33961781, 35271311]; TRIM67 (BioGRID) [PMID 36215168]; UNC93B1 (IntAct/BioGRID) [PMID 30833792]; VIRMA (BioGRID) [PMID 29507755]; WEE1 (BioGRID) [PMID 35271311]; WT1 (IntAct/BioGRID) [PMID 32296183]; YWHAE (BioGRID) [PMID 20462248, 23472066]; ZBTB10 (IntAct/BioGRID) [PMID 26496610, 35271311]; ZBTB38 (BioGRID) [PMID 29490077]; ZDHHC5 (IntAct) [PMID 31402609]; ZEB1 (BioGRID) [PMID 34462429]; ZFP1 (IntAct/BioGRID) [PMID 26496610, 35271311]; ZFP2 (IntAct/BioGRID) [PMID 32296183].
IPO8 interacts with ZNF17 (BioGRID) [PMID 33961781]; ZNF264 (IntAct/BioGRID) [PMID 32296183]; ZNF287 (BioGRID) [PMID 33961781]; ZNF330 (BioGRID) [PMID 34079125]; ZNF331 (IntAct/BioGRID) [PMID 26496610, 28514442, 33961781]; ZNF354C (IntAct/BioGRID) [PMID 28514442]; ZNF382 (BioGRID) [PMID 33961781]; ZNF460 (BioGRID) [PMID 33961781, 35271311]; ZNF524 (BioGRID) [PMID 33961781]; ZNF598 (BioGRID) [PMID 28685749]; ZNF629 (IntAct/BioGRID) [PMID 26496610, 35271311]; ZNF696 (IntAct/BioGRID) [PMID 26496610]; ZNF7 (IntAct/BioGRID) [PMID 26496610]; ZNF74 (BioGRID) [PMID 33961781]; ZNF764 (BioGRID) [PMID 33961781]; ZNF773 (BioGRID) [PMID 33961781]; ZNF774 (IntAct/BioGRID) [PMID 32296183]; ZNF784 (BioGRID) [PMID 33961781]; ZRANB1 (BioGRID) [PMID 35944360]; ZSCAN21 (BioGRID) [PMID 33961781]; ZSCAN23 (BioGRID) [PMID 33961781]; ZSCAN25 (IntAct/BioGRID) [PMID 26496610]; ZSCAN31 (BioGRID) [PMID 33961781]; ZSCAN5A (IntAct/BioGRID) [PMID 26496610, 28514442, 33961781].